Organism: Caenorhabditis elegans
Source: WormBase anatomy annotations

Genes expressed here (2):
- mab-5 (Homeobox protein mab-5): WBPaper00001798
- lin-17 (Frizzled-4): WBPaper00002543; WBPaper00045644

Structure: P11.paa
post-embryonic cell of pedigree P11.paa, only present in male animals.
Identifier: WBbt:0007820
Parent terms: is a male-specific; is a post-embryonic cell
